Organism: Rattus norvegicus
Source: miEAA, GO Annotations indirect mature

microRNAs (4):
- rno-miR-181c-5p
- rno-miR-199a-5p
- rno-miR-27a-3p
- rno-miR-34a-3p

microRNA set: positive regulation of lymphocyte proliferation (GO:0050671)
